# C1QL4

Organism: Homo sapiens
Source: Enrichr library BioPlex 2017
Set type: proteins that physically interact with the named protein or belong to its complex
Resource: http://bioplex.hms.harvard.edu/

Genes (29):
- SRC (SRC proto-oncogene, non-receptor tyrosine kinase)
- PON2 (paraoxonase 2)
- CARNMT1 (carnosine N-methyltransferase 1)
- LYZL2 (lysozyme like 2)
- VHL (von Hippel-Lindau tumor suppressor)
- CSTF3 (cleavage stimulation factor subunit 3)
- C12orf75 (chromosome 12 open reading frame 75)
- COL14A1 (collagen type XIV alpha 1 chain)
- HTR3A (5-hydroxytryptamine receptor 3A)
- GNAQ (G protein subunit alpha q)
- YES1 (YES proto-oncogene 1, Src family tyrosine kinase)
- AHNAK2 (AHNAK nucleoprotein 2)
- GNG5 (G protein subunit gamma 5)
- DUS3L (dihydrouridine synthase 3 like)
- CHRNA3 (cholinergic receptor nicotinic alpha 3 subunit)
- SMC2 (structural maintenance of chromosomes 2)
- CDC50B (cell division cycle 50 P4-ATPase accessory subunit B)
- AMIGO3 (adhesion molecule with Ig like domain 3)
- CBLN4 (cerebellin 4 precursor)
- PAG1 (phosphoprotein membrane anchor with glycosphingolipid microdomains 1)
- DEFA5 (defensin alpha 5)
- KLHL11 (kelch like family member 11)
- HSP90AA5P (heat shock protein 90 alpha family class A member 5, pseudogene)
- COL18A1 (collagen type XVIII alpha 1 chain)
- GNG10 (G protein subunit gamma 10)
- COL10A1 (collagen type X alpha 1 chain)
- PPP2R5E (protein phosphatase 2 regulatory subunit B'epsilon)
- BTN2A2 (butyrophilin subfamily 2 member A2)
- HRAS (HRas proto-oncogene, GTPase)
